G-rich single-stranded DNA binding
Homo sapiens, Gene Ontology annotations

Binding to G-rich, single-stranded DNA.

Identifier: GO:1990955
Parent terms: is a single-stranded DNA binding
Aspect: molecular function
Evidence codes: IDA direct assay

Genes annotated directly (1):
- POT1 (protection of telomeres 1): enables, IDA (occurs in chromosome, telomeric region; has input 8-hydroxy-2'-deoxyguanosine) PMID:19734539
